glucosylceramide metabolic process
Macaca mulatta, Gene Ontology annotations

The chemical reactions and pathways involving glucosylceramides, any compound formed by the replacement of the glycosidic hydroxyl group of a cyclic form of glucose by a ceramide group. They are neutral glycolipids containing equimolar amounts of fatty acid, glucose, and sphingosine or a sphingosine derivative.

Identifier: GO:0006678
Synonyms: glucosylceramide metabolism
Parent terms: is a glycosylceramide metabolic process
Child terms with annotated genes: glucosylceramide biosynthetic process (2); glucosylceramide catabolic process (2)
Aspect: biological process
Evidence codes: IEA electronic annotation

Genes annotated directly (3):
- B3GALT1 (beta-1,3-galactosyltransferase 1): involved in, IEA
- B3GALT2 (beta-1,3-galactosyltransferase 2): involved in, IEA
- B4GALT3 (beta-1,4-galactosyltransferase 3): involved in, IEA

Further genes annotated to more specific terms (4):
FA2H, GBA1, GBA2, UGCG
